Organism: Homo sapiens
Source: Harmonizome dataset HMDB Metabolites of Enzymes
Set type: metabolite
Association: protein-metabolite associations by manual literature curation
Measurement: association by literature curation

Genes (34):
SLC27A1, APOA4, MTTP, APOA5, MOGAT2, LIPF, LPL, CPT2, CES1, LIPG, APOC3, APOE, PLB1, DGAT2, CEL, LIPE, PNPLA3, LIPA, CPT1A, APOA1, PNPLA4, MOGAT3, CETP, CPT1B, LIPC,
APOB, CD36, MOGAT1, MGLL, DGAT1, PNLIPRP1, P4HB, PNLIP, PNLIPRP2

Gene set: TG(20:4(5Z,8Z,11Z,14Z)/22:5(4Z,7Z,10Z,13Z,16Z)/18:3(9Z,12Z,15Z))
Link: http://www.hmdb.ca/metabolites/HMDB54258
